regulation of DNA recombination
Pseudomonas aeruginosa PAO1, Gene Ontology annotations

Any process that modulates the frequency, rate or extent of DNA recombination, a DNA metabolic process in which a new genotype is formed by reassortment of genes resulting in gene combinations different from those that were present in the parents.

Identifier: GO:0000018
Parent terms: is a regulation of DNA metabolic process
Regulates: regulates DNA recombination
Child terms with annotated genes: regulation of double-strand break repair via homologous recombination (1); negative regulation of DNA recombination (1)
Aspect: biological process
Evidence codes: IBA biological aspect of ancestor

Genes annotated directly (1):
- PA3263 (recombination associated protein RdgC): involved in, IBA

Further genes annotated to more specific terms (1):
recD
